# negative regulation of smoothened signaling pathway (GO:0045879)

Organism: Drosophila melanogaster
Source: FlyEnrichr library GO Biological Process 2018
Set type: genes annotated to a Gene Ontology biological process

Genes (21):
CkIalpha, cos, Gprk2, gro, Gug, HDAC1, hyd, Pka-C1, Pp4-19C, PPP4R2r, ptc, rdx, sbb, sgg, slmb, Su(fu), Sulf1, swm, tow, Uba3, UbcE2M
